Organism: Gallus gallus
Source: Gene Ontology annotations
Aspect: biological process
Evidence codes: IBA biological aspect of ancestor; IEA electronic annotation

Genes annotated directly (1):
- SGSM3 (small G protein signaling modulator 3): involved in, IEA

Genes annotated directly: involved in, IBA (4):
DENND4A, MADD, DENND4C, DENND3

GO term: regulation of Rab protein signal transduction
Any process that modulates the frequency, rate or extent of Rab protein signal transduction.
Identifier: GO:0032483
Parent terms: is a regulation of small GTPase mediated signal transduction
Regulates: regulates Rab protein signal transduction
